Organism: Escherichia coli K-12 MG1655
Source: iModulonDB, dataset precise815
Method: independent component analysis of an RNA expression compendium
Expression variance explained: 1.41%

Member genes:
- cra (b0080): DNA-binding transcriptional dual regulator Cra [Transcription]
- dxr (b0173): 1-deoxy-D-xylulose 5-phosphate reductoisomerase [Lipid transport and metabolism]
- glsA (b0485): glutaminase 1 [Amino acid transport and metabolism]
- ylbH (b0499): putative RHS domain-containing protein YlbH [Cell wall/membrane/envelope biogenesis]
- acrZ (b0762): multidrug efflux pump accessory protein AcrZ [Intracellular trafficking, secretion, and vesicular transport]
- hcr (b0872): NADH oxidoreductase [Energy production and conversion]
- mukF (b0922): chromosome partitioning protein MukF [Cell cycle control, cell division, chromosome partitioning]
- pepN (b0932): aminopeptidase N [Amino acid transport and metabolism]
- hyaA (b0972): hydrogenase 1 small subunit [Energy production and conversion]
- ymcE (b0991): protein YmcE [Function unknown]
- csgC (b1043): inhibitor of CsgA amyloid formation [Cell wall/membrane/envelope biogenesis]
- potB (b1125): spermidine preferential ABC transporter membrane subunit PotB [Inorganic ion transport and metabolism]
- ompW (b1256): outer membrane protein W [Cell wall/membrane/envelope biogenesis]
- abgB (b1337): p-aminobenzoyl-glutamate hydrolase subunit B [Function unknown]
- ldhA (b1380): D-lactate dehydrogenase [Energy production and conversion]
- yneO (b4696): AIDA-I family autotransporter YneO [Intracellular trafficking, secretion, and vesicular transport]
- ydgH (b1604): DUF1471 domain-containing protein YdgH [Function unknown]
- yedA (b1959): putative transporter YedA [Amino acid transport and metabolism]
- cobT (b1991): nicotinate-nucleotide--dimethylbenzimidazole phosphoribosyltransferase [Nucleotide transport and metabolism]
- cobS (b1992): cobalamin 5'-phosphate synthase [Coenzyme transport and metabolism]
- mrp (b2113): P-loop NTPase family protein [Cell cycle control, cell division, chromosome partitioning]
- yfaZ (b2250): putative porin YfaZ [Function unknown]
- nuoK (b2279): NADH:quinone oxidoreductase subunit K [Energy production and conversion]
- nuoJ (b2280): NADH:quinone oxidoreductase subunit J [Energy production and conversion]
- dedA (b2317): DedA family protein DedA [Function unknown]
- truA (b2318): tRNA pseudouridine(38-40) synthase [Translation, ribosomal structure and biogenesis]
- alaC (b2379): glutamate--pyruvate aminotransferase AlaC [Amino acid transport and metabolism]
- glk (b2388): glucokinase [Nucleotide transport and metabolism]
- maeB (b2463): malate dehydrogenase [Energy production and conversion]
- ascG (b2714): DNA-binding transcriptional repressor AscG [Transcription]
- rpoS (b2741): RNA polymerase, sigma S (sigma 38) factor [Transcription]
- nlpD (b2742): murein hydrolase activator NlpD [Cell cycle control, cell division, chromosome partitioning]
- cysC (b2750): adenylyl-sulfate kinase [Nucleotide transport and metabolism]
- queE (b2777): putative 7-carboxy-7-deazaguanine synthase QueE [Nucleotide transport and metabolism]
- rlmD (b2785): 23S rRNA m(5)U1939 methyltransferase [Translation, ribosomal structure and biogenesis]
- gcvP (b2903): glycine decarboxylase [Amino acid transport and metabolism]
- yggR (b2950): Type II/IV secretion system family protein [Cell motility]
- yggN (b2958): putative EcfF [Function unknown]
- rfaE (b3052): fused heptose 7-phosphate kinase/heptose 1-phosphate adenyltransferase [Nucleotide transport and metabolism]
- ygiF (b3054): inorganic triphosphatase [Function unknown]
- yraR (b3152): putative nucleoside-diphosphate-sugar epimerase [Carbohydrate transport and metabolism]
- yhbO (b3153): protein/nucleic acid deglycase 2 [Function unknown]
- yrdB (b3280): conserved protein YrdB [Function unknown]
- hofN (b3394): DNA utilization protein HofN [Cell motility]
- asd (b3433): aspartate-semialdehyde dehydrogenase [Amino acid transport and metabolism]
- ftsE (b3463): cell division protein FtsE [Cell cycle control, cell division, chromosome partitioning]
- ftsY (b3464): signal recognition particle receptor [Cell cycle control, cell division, chromosome partitioning]
- yhhH (b3483): PF15631 family protein YhhH [Function unknown]
- yhjR (b3535): PF10945 family protein YhjR [Function unknown]
- dppB (b3543): dipeptide ABC transporter membrane subunit DppB [Amino acid transport and metabolism]
- xylB (b3564): xylulokinase [Nucleotide transport and metabolism]
- ilvY (b3773): DNA-binding transcriptional dual regulator IlvY [Transcription]
- dapF (b3809): diaminopimelate epimerase [Amino acid transport and metabolism]
- yigA (b3810): conserved protein YigA [Function unknown]
- zraR (b4004): DNA-binding transcriptional activator ZraR [Transcription]
- yjaA (b4011): stress response protein [Function unknown]
- pgi (b4025): glucose-6-phosphate isomerase [Nucleotide transport and metabolism]
- ghxP (b4064): guanine/hypoxanthine transporter GhxP [Function unknown]
- lptF (b4261): lipopolysaccharide transport system protein LptF [Function unknown]
- rpnD (b4584): truncated recombination-promoting nuclease-like protein RpnD [Function unknown]
- yjjU (b4377): putative patatin-like phospholipase YjjU [Function unknown]
- yjjV (b4378): putative DNase YjjV [Replication, recombination and repair]
- lplA (b4386): lipoate--protein ligase A [Translation, ribosomal structure and biogenesis]
- ytjB (b4387): protein Smp [Translation, ribosomal structure and biogenesis]

iModulon: Envelope Stress iModulon
Category: Membrane Homeostasis
